Organism: Homo sapiens
Source: miEAA, miRBase Cluster precursor

microRNAs (2):
hsa-mir-1911, hsa-mir-1298

microRNA set: chrX 114715233 114763263
